# phosphatidylinositol phosphate kinase activity

Organism: Homo sapiens
Source: Harmonizome dataset GO Molecular Function Annotations 2023
Set type: molecular function
Association: gene-molecular function associations from curated gene annotations
Measurement: association by literature curation

Catalysis of the reaction: ATP + a phosphatidylinositol phosphate = ADP + a phosphatidylinositol bisphosphate. (Gene Ontology, GO_0016307)

Genes (14):
PIK3C2A PIK3C2B PIK3C2G PIK3CA PIK3CB PIK3CD PIK3CG PIKFYVE PIP4K2A PIP4K2B PIP4K2C PIP5K1A PIP5K1B PIP5K1C

Link: http://amigo.geneontology.org/amigo/term/GO:0016307
